JIL-1 (JIL-1 kinase) (part 2 of 2)
Drosophila melanogaster, GTRD 18.06

Method: at least one ChIP-seq meta-cluster of the factor in the promoter, -1000 to +100 bp from the transcription start site

Bound genes, continued:
Gnpat, Gnpnat, Gnptab, gny, goe, gol, Golgin97, Gorab, Gos28, Got2, Gp150, Gp93, Gpat4, Gpdh1, gpp, Gprk1, Gr63a, Graf, GramD1B, grh, Grip71, Grip75, Grip84, grn, grnd,
gro, grp, Grp170, grsm, Grx5, Gs1, GstE12, GstE13, GstE14, GstO1, GstS1, GstT3, GstZ1, Gtpx, gudu, Gug, gukh, gus, gw, GXIVsPLA2, Gyc76C, Gycbeta100B, Gyf, H, H15,
Hacd2, Hacl, Hakai, ham, hang, Haspin, Hat1, hay, HBS1, Hcf, HDAC1, HDAC6, hdm, HEATR2, hebe, heca, Hecw, Hel25E, Hel89B, Helz, HemK1, Hen1, heph, her, HERC2,
Herp, Hers, Hex-A, Hexim, hfp, HGTX, HINT1, HIP, HIP-R, Hip14, Hipk, HIPP1, Hira, His2A:CG33865, His2Av, His3.3B, His3:CG31613, His4:CG31611, His4r, HisCl1, HisRS, HisT, hiw, HLH4C, Hmbs,
Hmgcr, Hmgs, HmgZ, Hml, Hmr, Hmt-1, Hmt4-20, Hmu, Hnf4, hng2, HnRNP-K, Ho, hob, hop, Hou, how, HP1D3csd, HP5, Hph, hpo, hppy, Hr3, Hr38, Hr39, Hr4,
Hr96, Hrb87F, hrm, Hrs, hry, Hs2st, Hs6st, Hsc70-3, Hsc70-4, Hsc70-5, Hsdl2, Hsp110, Hsp60A, Hsp68, Hsp70Ba, Hsp83, HSPBAP1, HSPC300, hth, htk, HtrA2, hts, htt, hwt, hyd,
Hydr1, Hydr2, hyx, I-2, Ice1, Ice2, icln, ida, Ide, Idh, Idh3a, Idh3b, if, ifc, Ifrd1, IFT52, IFT57, Ih, IleRS-m, Ilk, Ilp5, IM18, imd, ImpL2, inaE,
inc, Incenp, indra, Indy, Ing3, Ino80, Inos, INPP5E, InR, insc, IntS1, IntS11, IntS12, IntS14, IntS3, IntS6, IntS8, inv, Inx5, IP3K1, IP3K2, Ip6k, IPIP, Ipk1, iPLA2-VIA,
Ir60e, Irc, Ire1, Irk3, Iswi, ITP, Itpr, jagn, janA, janB, jar, Jarid2, Jasper, jdp, Jheh2, JhI-21, JhI-26, jigr1, JIL-1, jim, jing, JMJD4, JMJD6, JMJD7, Jon65Ai,
Josd, jp, Jra, jumu, Jupiter, jvl, Jwa, Kank, Kap3, Karybeta3, Kat60, kay, kcc, Kdm2, Kdm3, Kdm5, kdn, Keap1, kek1, kek4, kek5, kel, ken, kermit, key,
Khc, Khc-73, kibra, Kif3C, kis, kkv, klar, Klp10A, Klp68D, Klp98A, klu, kmr, koi, Kots, Kpc1, Kr, kra, kraken, kri, Krn, KrT95D, krz, ksh, kst, kto,
Ku80, kug, kuk, Kul, kune, kuz, Kyat, kz, l(1)G0320, l(2)05287, l(2)05714, l(2)10685, l(2)34Fd, l(2)dtl, l(2)gd1, l(2)gl, l(2)k01209, l(2)k09022, l(2)k10201, l(3)04053, l(3)05822, l(3)07882, l(3)72Dn, l(3)73Ah, l(3)76BDm,
l(3)psg2, La, lab, Lac, lace, Lam, lama, Lamtor2, Lamtor4, LanA, LanB1, LanB2, lap, Lap1, Lar, larp, Larp4B, Larp7, Lasp, lbe, lbk, LBR, Lcp2, Lcp3, Lcp9,
ldbr, lds, Leash, lectin-22C, lectin-24Db, lectin-28C, Lectin-galC1, Lerp, LeuRS-m, levy, lig, lilli, Lim1, LIMK1, lin, lin-52, Lint-1, Liprin-beta, Lipt2, Lis-1, Lk6, Lkb1, lmgA, lmgB, Lmpt,
lncRNA:CR30055, lncRNA:CR31044, lncRNA:CR32218, lncRNA:CR32368, lncRNA:CR33963, lncRNA:CR34044, lncRNA:CR41257, lncRNA:CR42549, lncRNA:CR42646, lncRNA:CR42657, lncRNA:CR42719, lncRNA:CR42862, lncRNA:CR43130, lncRNA:CR43242, lncRNA:CR43314, lncRNA:CR43431, lncRNA:CR43496, lncRNA:CR43498, lncRNA:CR43611, lncRNA:CR43626, lncRNA:CR43650, lncRNA:CR43651, lncRNA:CR43686, lncRNA:CR43718, lncRNA:CR43765,
lncRNA:CR43808, lncRNA:CR43830, lncRNA:CR43857, lncRNA:CR43900, lncRNA:CR43911, lncRNA:CR44016, lncRNA:CR44032, lncRNA:CR44068, lncRNA:CR44097, lncRNA:CR44103, lncRNA:CR44127, lncRNA:CR44208, lncRNA:CR44209, lncRNA:CR44284, lncRNA:CR44299, lncRNA:CR44302, lncRNA:CR44410, lncRNA:CR44415, lncRNA:CR44440, lncRNA:CR44441, lncRNA:CR44444, lncRNA:CR44458, lncRNA:CR44503, lncRNA:CR44536, lncRNA:CR44545,
lncRNA:CR44620, lncRNA:CR44662, lncRNA:CR44679, lncRNA:CR44712, lncRNA:CR44727, lncRNA:CR44733, lncRNA:CR44759, lncRNA:CR44762, lncRNA:CR44763, lncRNA:CR44784, lncRNA:CR44805, lncRNA:CR44831, lncRNA:CR44842, lncRNA:CR44895, lncRNA:CR44933, lncRNA:CR44938, lncRNA:CR44966, lncRNA:CR44994, lncRNA:CR44999, lncRNA:CR45018, lncRNA:CR45168, lncRNA:CR45181, lncRNA:CR45183, lncRNA:CR45187, lncRNA:CR45215,
lncRNA:CR45267, lncRNA:CR45277, lncRNA:CR45321, lncRNA:CR45364, lncRNA:CR45400, lncRNA:CR45433, lncRNA:CR45444, lncRNA:CR45463, lncRNA:CR45472, lncRNA:CR45531, lncRNA:CR45564, lncRNA:CR45609, lncRNA:CR45627, lncRNA:CR45632, lncRNA:CR45638, lncRNA:CR45639, lncRNA:CR45650, lncRNA:CR45660, lncRNA:CR45668, lncRNA:CR45693, lncRNA:CR45717, lncRNA:CR45793, lncRNA:CR45805, lncRNA:CR45937, lncRNA:CR45939,
lncRNA:CR45962, lncRNA:CR46006, lncRNA:CR46075, lncRNA:CR46085, lncRNA:CR46198, lncRNA:CR46257, lncRNA:CR46258, lncRNA:CR46268, lncRNA:CR46336, lncRNA:iab8, lncRNA:roX1, lncRNA:yar, Lnk, Lnpk, loco, loj, lola, lolal, lost, LPCAT, Lpin, LpR2, Lpt, Lrch, LRP1,
Lrp4, Lrpprc2, LRR, Lrr47, Lrrk, Lsd-2, Lsm12a, LSm7, lsn, lt, Ltn1, LTV1, luna, lute, lva, LysB, LysRS, LysS, m-cup, M6, M7BP, Mad, Mad1, mad2, maf-S,
Maf1, MAGE, Magi, mago, magu, mahj, mam, MAN1, Map205, MAPk-Ak2, Mapmodulin, mask, Mat1, mats, Mau2, mbc, MBD-R2, Mbs, mbt, Mccc1, Mcm2, Mcm5, Mcm7, Mcr, MCU,
mdu, mdy, Med, MED10, MED15, MED17, MED19, MED21, MED25, MED26, MED27, MED30, MED4, MED6, MED7, Mef2, mEFTs, Megf8, mei-38, mei-41, mei-S332, Meics, Mekk1, Meltrin, Men-b,
MEP-1, Mesh1, MESK2, MESR3, MESR4, MESR6, Mettl2, Mettl3, mew, Mfap1, mfas, Mfe2, mfrn, MFS10, MFS16, MFS3, Mgat1, Mgat2, Mgat3, Mgat4a, mge, mgl, Mgstl, Mgtor, mh,
mi, Mi-2, mia, mib1, Mical, MICAL-like, MICU3, mid, mIF2, Miga, milt, mim, mip120, mip130, mip40, miple2, mir-11182, mir-14, mir-2501, mir-279, mir-282, mir-303, mir-308, mir-318, mir-34,
mir-3641, mir-3643, mir-4910, mir-4918, mir-4949, mir-4955, mir-4962, mir-4968, mir-4974, mir-4975, mir-4980, mir-4981, mir-4985, mir-8, mir-9373, mir-9377, mir-9380, mir-966, mir-982, mir-986, mir-994, mir-995, mir-ban, mir-iab-8, Miro,
Mitofilin, Mkk4, MKP-4, Mkrn1, Mks1, mld, mldr, Mlf, Mlh1, mlt, MME1, Mmp1, Mms19, mms4, Mnat9, mnb, mnd, MnM, Mnn1, Mnr, Mnt, Mo25, Mob2, Mob4, Moca-cyp,
Mocs1, mod, mod(mdg4), modSP, Moe, mol, mon2, mor, mora, Mov10, Mp, MP1, Mpc1, Mpcp2, Mppe, MrgBP, Mrgn1, mrj, Mrm2, Mrp4, mRpL1, mRpL11, mRpL12, mRpL13, mRpL16,
mRpL18, mRpL2, mRpL21, mRpL22, mRpL23, mRpL3, mRpL30, mRpL32, mRpL33, mRpL34, mRpL35, mRpL38, mRpL4, mRpL40, mRpL47, mRpL48, mRpL53, mRpL55, mRpS10, mRpS11, mRpS14, mRpS16, mRpS17, mRpS25, mRpS30,
mRpS33, mRpS34, mRpS35, mRpS6, mRpS9, mRRF1, mrt, msb1l, MSBP, msd1, msd5, msi, msk, msl-1, msl-2, msl-3, msn, Msp300, msps, Mst36Fa, Mst85C, Mtap, mtd, MTF-1, mtgo,
mth, mthl1, mthl10, mthl14, mthl2, mthl5, mthl9, mtm, Mtmr6, MtnA, mTor, Mtp, Mtpalpha, MTPAP, mts, mtsh, mtSSB, mTTF, mu2, mub, muc, mud, Mul1, Mur11Da, mura,
mus101, mus201, mus301, mus304, mus81, muskelin, mute, Muted, Mvb12, Mvd, Mvk, Mvl, mxc, mxt, Myb, Mybbp1A, Myc, Myd88, myo, Myo31DF, Myo61F, MYPT-75D, mys, Myt1, N,
Naa15-16, Naa20A, Naa40, Naa60, Naa80, Nab2, Nacalpha, nAChRbeta3, NaCP60E, Nadk1a, Nadk1b, Nadk2, Nagk, Naglu, Nak, nan, nanos, NANS, Nap1, NaPi-III, Nasp, NAT1, Naus, Naxe, Ncc69,
ncd, nclb, ncm, ND-13A, ND-13B, ND-15, ND-19, ND-20, ND-24, ND-39, ND-49, ND-51, ND-75, ND-ACP, ND-AGGG, ND-ASHI, ND-B14.5A, ND-B14.5B, ND-B14.7, ND-B17, ND-B18, ND-B22, ND-B8, ND-PDSW, ND-SGDH,
Ndae1, Ndc1, Ndc80, Ndf, Ndfip, neb, Neb-cGP, Nedd4, nej, Nelf-A, Nelf-E, Nemp, nemy, Neos, Nep1, Nep7, Nepl8, nero, nesd, NetA, NetB, neur, Nf-YA, Nf-YB, Nf-YC,
Nf1, NFAT, Nhe1, Nhe3, NHP2, NijB, Nin, Nipped-A, Nipped-B, Nipsnap, NK7.1, NKAIN, nkd, NLaz, Nmda1, nmdyn-D6, Nmnat, nmo, Nmt, Nnf1a, Nnk, noc, nocte, nod, noi,
nolo, nom, Non1, nonA, nonA-l, nonC, Nop10, Nop17l, nop5, Nop56, Nop60B, nopo, Nopp140, norpA, Nost, not, Not1, Not11, Not3, Np, NP15.6, Npc2a, Npc2b, Npl4, Nprl2,
Nprl3, Nrg, Nrt, nrv1, nrv2, Ns1, Ns2, Ns3, NSD, Nse1, Nsf2, nsl1, nSMase, Nt5a, Nt5c, NT5E-2, Ntan1, Ntf-2, Ntf-2r, Nthl1, Ntmt, NTPase, NtR, Nuak, nub,
Nubp2, Nubpl, NUCB1, nudC, nudE, nuf, Nuf2, Nufip, Nulp1, Nup107, Nup153, Nup160, Nup188, Nup205, Nup35, Nup37, Nup43, Nup44A, Nup50, Nup54, Nup58, Nup62, Nup93-1, Nup93-2, Nup98-96,
Nxf3, nxf4, Oat, Oatp30B, Oatp58Dc, obe, Obp47b, Obp93a, Obp99b, oc, ocm, Ocrl, Oda, Oga, Ogdh, ogre, ohgt, okr, olf186-M, olf413, Oli, omd, opa, Opa1, Opbp,
opm, Optix, Or67b, Orai, Orc2, Orc3, Orc4, Orc5, Orct, osa, Osbp, Oseg5, Osi2, OstDelta, osy, otp, out, ova, ox, OXA1L, oys, p130CAS, p23, p24-1, p38a,
p38b, p47, p53, P58IPK, P5CDh1, P5cr-2, pAbp, Pabp2, Paf-AHalpha, Paics, pain, Paip1, Paip2, Pak, Pal1, pan, PAN2, PAN3, Panx, papi, PAPLA1, Papst2, par-6, Parg, park,
Parp1, pasi1, pasi2, Pask, Past1, Pat1, path, Patj, Patronin, pav, Pax, pbl, Pbp49, Pc, PCB, Pcf11, Pcif1, PCNA2, pcs, pcx, PDCD-5, Pdcd4, Pde11, Pde8, Pde9,
pdgy, Pdhb, Pdk, Pdk1, pdm3, Pdp, Pdp1, pds5, Pdss2, PDZ-GEF, Pect, Pep, Pepck1, pes, Pex1, Pex11ab, Pex11c, Pex19, Pex2, Pez, Pfas, Pfdn1, Pfdn6, Pfrx, Pgant1,
Pgant3, Pgant4, Pgant5, Pgant6, Pgant9, PGAP5, Pgd, Pgi, Pgk, Pglym78, PGRP-LA, PGRP-LD, PGRP-LE, PGRP-LF, ph-p, PH4alphaEFB, Phb2, PheRS-m, Phf7, PhKgamma, Phm, pho, phr, Phs, phtf,
PI31, Pi3K21B, Pi3K68D, Pi3K92E, Pi4KIIalpha, Pi4KIIIalpha, pic, pico, pie, Piezo, Pif1, PIG-A, PIG-B, PIG-H, PIG-L, PIG-O, PIG-T, PIG-V, PIG-Wa, PIG-Wb, PIG-Z, pigs, Pink1, Pino, PIP4K,
pippin, Pisd, pit, Pits, Pitslre, pk, Pka-C1, Pka-C3, Pka-R1, pkaap, Pkc98E, Plc21C, Pldn, Plekhm1, PlexA, PlexB, Pli, pll, Plod, Plp, plu, plum, plx, PMCA, Pmi,
Pmm2, Pms2, Pmvk, pn, Pngl, PNKP, pnr, pnt, Poc1, pod1, Pof, PolA1, PolA2, PolD1, PolD2, POLDIP2, PolE1, PolE2, PolG2, PolI, polo, PolQ, Polr1B, Polr1D, Polr1E,
Polr1F, Polr1H, Polr2C, Polr2E, Polr2F, Polr2G, Polr2H, Polr2I, Polr2J, Polr2L, Polr2M, Polr3A, Polr3C, Polr3D, Polr3H, Polr3I, PolrMT, polybromo, PolZ1, PolZ2, Pomp, pon, Pop2, Pop4, porin,
POSH, Poxm, Pp1-87B, Pp1alpha-96A, Pp2A-29B, Pp2B-14D, Pp2C1, Ppa, ppan, Ppcdc, Ppcs, Pph13, ppk29, PPP4R2r, Ppt2, PpV, pr, prage, PRAS40, PrBP, prd1, pre-mod(mdg4)-AA, pre-mod(mdg4)-AB, pre-mod(mdg4)-AD, pre-mod(mdg4)-AE,
pre-mod(mdg4)-C, pre-mod(mdg4)-E, pre-mod(mdg4)-N, pre-mod(mdg4)-O, pre-mod(mdg4)-U, pre-mod(mdg4)-V, pre-mod(mdg4)-W, pre-mod(mdg4)-X, pre-mod(mdg4)-Y, prel, Prestin, prg, Prim2, primo-1, Prip, PRL-1, prod, promL, Prosalpha2, Prosalpha5, Prosalpha7, Prosap, Prosbeta1, Prosbeta2R2, Prosbeta5,
Prosbeta7, Prp3, Prp8, Prps, Prtl99C, Prx2, Prx6a, ps, Psa, Psc, Psf1, Psf3, Psi, psidin, psq, pst, ptc, pths, Ptip, PTP-ER, Ptp10D, Ptp52F, Ptpa, Ptpmeg, Ptpmeg2,
Ptth, Ptx1, puc, puf, pug, pum, puml, Pur-alpha, Pus1, Pus10, Pus7, put, Pvf1, Pvf2, Pvr, px, pxb, Pxt, pyd, Pym, pyr, pzg, QIL1, qless, qm,
qtc, r, r-l, r2d2, Rab1, Rab10, Rab14, Rab18, Rab19, Rab2, Rab23, Rab26, Rab27, Rab30, Rab32, Rab35, Rab39, Rab3GAP1, Rab5, Rab8, Rabex-5, RabGGTa, RabGGTb, RabX1, RabX6,
Rac1, Rac2, Rack1, Rad1, Rad23, Rae1, Raf, RAF2, RagA-B, RagC-D, Rai1, Rala, Ran, Ranbp16, Ranbp21, RanBP3, RanBPM, RanGAP, Rap2l, RapGAP1, raptor, ras, Ras64B, Ras85D, RasGAP1,
raskol, RASSF8, Rat1, rau, raw, rb, Rbbp5, Rbcn-3B, Rbf, Rbf2, Rbfox1, Rbm13, Rbsn-5, Rca1, Rcc1, Rcd-1, Rchy1, rdgA, rdgB, rdgBbeta, rdx, Reck, RecQ4, RecQ5, red,
REG, Reg-2, Reg-5, Regnase-1, regucalcin, Rel, Remo, rempA, Reph, Reps, rept, REPTOR, retm, Rev1, RfC3, RfC38, RfC4, RFeSP, Rfx, Rga, Rgk1, Rgl, rgn, rgr, Rh4,
Rh5, Rhau, rhea, Rheb, rho, rho-6, Rho1, RhoBTB, RhoGAP100F, RhoGAP15B, RhoGAP16F, RhoGAP18B, RhoGAP19D, RhoGAP1A, RhoGAP54D, RhoGAP68F, RhoGAP71E, RhoGAP93B, RhoGAPp190, RhoGDI, RhoGEF2, RhoGEF3, RhoGEF4, RhoL, RhoU,
ric8a, Rif1, rig, Rilpl, Rim2, rin, Rint1, RIOK1, RIOK2, Rip11, Ripalpha, rl, Rlb1, Rlip, Rm62, Rme-8, RN-tre, RNASEK, RNaseMRP:RNA, RNaseX25, RNaseZ, Rnf11, Rnf146, RNF220, rngo,
Rnp4F, RnpS1, RnrL, ro, robo1, Roc2, Roe1, rogdi, roh, Rok, rols, Rop, roq, rost, row, RPA1, Rpi, rpk, RpL10, RpL11, RpL13, RpL13A, RpL14, RpL15, RpL17,
RpL18, RpL18A, RpL21, RpL22, RpL23, RpL23A, RpL24, RpL26, RpL27, RpL27A, RpL28, RpL29, RpL3, RpL30, RpL31, RpL32, RpL34a, RpL34b, RpL35, RpL35A, RpL36, RpL36A, RpL37-1, RpL37A, RpL38,
RpL39, RpL4, RpL41, RpL5, RpL6, RpL7, RpL7-like, RpL7A, RpL8, RpLP0, RpLP0-like, RpLP2, Rpn1, Rpn10, Rpn11, Rpn2, Rpn5, Rpn6, Rpn9, Rpp20, Rpp21, RpS10a, RpS10b, RpS11, RpS14a,
RpS14b, RpS15, RpS15Aa, RpS16, RpS17, RpS18, RpS19a, RpS2, RpS20, RpS21, RpS23, RpS24, RpS25, RpS26, RpS27, RpS28a, RpS28b, RpS29, RpS3, RpS30, RpS3A, RpS4, RpS5a, RpS6, RpS7,
RpS8, Rpt1, Rpt2, Rpt4, Rpt5, Rpt6, Rrp1, Rrp40, Rrp42, Rrp47, Rrp5, Rs1, Rsbp15, Rsph1, Rtca, RtcB, Rtel1, rtet, Rtf1, RtGEF, Rtnl1, Rtnl2, rtv, Rubicon, rumi,
rump, rut, RYBP, S, S6k, S6KL, Sac1, SAK, salr, sals, Sam-S, SamDC, Samuel, Sans, Sap-r, Sap130, Sap30, Sap47, Sar1, Sara, Sas-4, sau, sax, Saysd1, sba,
sbb, Sbds, Sbf, Sc2, SC35, scaf6, SCaMC, Scamp, SCAP, scaRNA:MeU5-G38, scat, SCCRO, SCCRO3, SCCRO4, Sce, sced, scf, Scgbeta, scny, ScpX, Scr, scra, scramb1, scrib, Scsalpha1,
Scsalpha2, ScsbetaA, ScsbetaG, sd, Sdb, Sdc, Sdhaf3, sdk, sdt, Sec10, Sec15, Sec20, Sec24AB, Sec3, Sec31, Sec61alpha, Sec61beta, Sec61gamma, Sec63, Sec71, Sec8, Secp43, SecS, sei, sel,
SelG, SelR, SelT, Sema1a, Sema1b, Sema2a, Sema5c, senju, sens-2, Septin1, Septin2, Septin4, SERCA, Serinc, SerRS-m, SerT, sesB, Sesn, Set, Set1, Set2, Set8, Setd3, Setx, SF1,
Sf3a1, Sf3b6, Sfmbt, Sfp24F, Sfp26Ad, Sfxn2, Sgf29, sgg, sgll, Sgs3, Sgs7, Sgs8, Sgt, Sgt1, SH3PX1, Shark, Shawn, Shc, shep, shg, shi, Shmt, shn, shot, Shrm,
shtd, shu, sicily, sick, side-II, side-V, SIDL, sigmar, Sik3, Sil1, sima, simj, Sin1, Sin3A, sip1, Sirt2, Sirt4, Sirup, siz, SK, skd, SKIP, Skp2, SkpA, SkpB,
sktl, sky, sl, Slbp, Slc25A46a, Slc45-1, SLC5A11, sle, slgA, sli, slim, Slip1, SLIRP1, SLIRP2, sll, Slmap, slmb, slmo, sloth1, sloth2, slp1, slpr, Slu7, slv, smash,
SMC1, SMC2, SmD3, SmE, SmF, smg, Smg5, Smg6, smid, smo, Smox, smp-30, Sms, SMSr, Smyd4-3, Smyd4-4, Smyd5, SmydA-8, sn, Snap24, sncRNA:430t, sncRNA:641, sncRNA:CR43603, sncRNA:CR43701, SNF4Agamma,
sno, Snoo, snoRNA:185, snoRNA:229, snoRNA:CG31191-a, snoRNA:hts-a, snoRNA:M, snoRNA:Me18S-A1806, snoRNA:Me18S-A469, snoRNA:Me18S-C1096, snoRNA:Me18S-C1968, snoRNA:Me18S-C419, snoRNA:Me28S-A1666a, snoRNA:Me28S-A2113, snoRNA:Me28S-A3407a, snoRNA:Me28S-A774a, snoRNA:Me28S-A774b, snoRNA:Me28S-A982a, snoRNA:Me28S-C2645a, snoRNA:Me28S-C2645b, snoRNA:Me28S-C2645c, snoRNA:Me28S-G2173, snoRNA:Me28S-G3081a, snoRNA:Me28S-G3255a, snoRNA:Me28S-G980,
snoRNA:Me28S-U2134a, snoRNA:Me28S-U2134b, snoRNA:Me28S-U3344a, snoRNA:Or-aca2, snoRNA:Or-aca4, snoRNA:Or-aca5, snoRNA:Or-CD11a, snoRNA:Or-CD11b, snoRNA:Or-CD11c, snoRNA:Or-CD8, snoRNA:Psi18S-1275, snoRNA:Psi18S-1295, snoRNA:Psi18S-176, snoRNA:Psi18S-301, snoRNA:Psi28S-1175a, snoRNA:Psi28S-1232, snoRNA:Psi28S-2444, snoRNA:Psi28S-2562, snoRNA:Psi28S-2622, snoRNA:Psi28S-2626, snoRNA:Psi28S-2648, snoRNA:Psi28S-2949, snoRNA:Psi28S-3327a, snoRNA:Psi28S-3342, snoRNA:U3:54Aa,
snoRNA:U3:54Ab, snoRNA:U3:9B, snoRNA:U49:66Da, snoRNA:U49:66Db, Snp, snRNA:LU, snRNA:U11, snRNA:U1:95Ca, snRNA:U2:34ABb, snRNA:U2:34ABc, snRNA:U4:38AB, snRNA:U4:39B, snRNA:U5:34A, snRNA:U5:63BC, snRNA:U6:96Ac, snRNP-U1-70K, snRNP-U1-C, SNRPG, Snx16, Snx27, Snx3, Snx6, snz, so, Sobp,
Socs16D, Socs36E, Sod2, sofe, sog, solo, sordd1, sordd2, Sos, sowah, Sox102F, Sox14, Sox21b, SoxN, Sp1, SP1173, sp3, spag, Spag1, spartin, spas, Spase22-23, Spc105R, Spc25, spdi,
SpdS, Spec2, spel1, spen, Spf30, Spf45, spg, spi, spict, spin, Spindly, spir, spirit, Spn, spn-B, spn-D, spn-F, Spn27A, Spn28Db, Spn43Aa, Spn55B, Spn77Bb, Spn88Eb, SPoCk, spoon,
Spp, SppL, Spps, spri, Sps1, Spt, Spt-I, Spt20, Spt7, spz, spz6, sqd, sqh, squ, sr, sra, Sras, Src64B, SREBP, Srg3, srl, Srp14, Srp19, Srp54k, Srp72,
SrpRalpha, SrpRbeta, Srrm1, Srrm234, Sry-alpha, Sry-beta, Sry-delta, ss, Ssadh, Ssb-c31a, Ssdp, Sse, ssh, Ssl1, ssp2, ssp3, SsRbeta, Ssu72, sta, Start1, Stat92E, stau, stc, stck, step,
stg, sti, stil, Stim, Sting, Stip1, stl, Stlk, stmA, strat, Strip, Strump, Stt3B, STUB1, stwl, stx, sty, Su(dx), Su(H), Su(P), Su(Tpl), Su(var)2-10, Su(var)2-HP2, Su(var)205, Su(var)3-3,
su(w[a]), Su(z)12, Su(z)2, sub, sug, Sulf1, Sumo, superdeath, Sur-8, sut1, Svil, svr, sw, Swip-1, Sws1, sxc, Sxl, Syb, Syn2, Syngr, Synj, Syt14, Syx13, Syx16, Syx17,
Syx18, Syx1A, Syx6, Syx7, T48, Tab2, tacc, Taf1, Taf11, Taf12, Taf13, TAF1C-like, Taf2, Taf4, Taf6, Taf7, Taf8, Taf9, tai, Tailor, Tak1, tamo, Tango10, Tango11, Tango5,
Tango6, Tango9, tank, tant, Tapdelta, tara, Targ3, Tasp1, tau, tay, Taz, Tb, Tbc1d15-17, Tbc1d22, TBC1D5, Tbc1d8-9, Tbca, Tbcc, Tbce, Tbp, TBPH, Tcs5, Tdrd3, tea, tef,
tefu, Teh1, tei, tej, Ten-a, Ten-m, Tep2, Tep3, Tet, tex, tey, TFAM, Tfb1, Tfb5, TfIIA-L, TfIIA-S, TfIIEalpha, TfIIFbeta, TfIIS, Tgi, tgo, TH1, THADA, tHMG1, thoc6,
Thor, thr, Tie, Tig, Tim10, Tim17b, Tim17b1, Tim23, Tim8, timeout, tin, Tina-1, tinc, Tis11, tko, tkv, Tl, Tlk, Tm1, TM9SF3, TM9SF4, Tmem18, Tmem214, Tmem43, Tmep,
Tmhs, tmod, Tmtc3, Tmx3, tna, Tnks, Tnpo, toc, tok, Toll-7, Tom40, Tom7, Top1, Top2, Top3alpha, Top3beta, tor, tos, tou, tow, TP53INP, Tpc1, Tpi, Tpr2, Tpst,
tra, Traf6, tral, TRAM, trbd, trc, Trc8, Treh, Tret1-1, Trf2, Trf4-1, trh, trio, Trissin, Trl, Trmt112, Trmt6, Trmt61, tRNA:Ala-AGC-2-11, tRNA:Ala-AGC-2-8, tRNA:Ala-CGC-1-1, tRNA:Ala-CGC-1-2, tRNA:Ala-CGC-1-3, tRNA:Ala-TGC-1-1, tRNA:Ala-TGC-2-1,
tRNA:Arg-ACG-1-3, tRNA:Arg-ACG-1-4, tRNA:Arg-TCG-2-1, tRNA:Arg-TCT-1-1, tRNA:Asn-GTT-1-10, tRNA:Asn-GTT-1-7, tRNA:Asn-GTT-1-8, tRNA:Asp-GTC-1-4, tRNA:Asp-GTC-1-5, tRNA:Asp-GTC-1-7, tRNA:Cys-GCA-1-3, tRNA:Gln-TTG-1-2, tRNA:Gln-TTG-1-3, tRNA:Glu-CTC-2-3, tRNA:Glu-TTC-1-1, tRNA:Glu-TTC-1-2, tRNA:Gly-GCC-1-12, tRNA:Gly-GCC-1-13, tRNA:Gly-GCC-1-3, tRNA:Gly-TCC-1-1, tRNA:Gly-TCC-1-2, tRNA:His-GTG-1-2, tRNA:His-GTG-1-3, tRNA:Ile-AAT-1-8, tRNA:Ile-TAT-1-1,
tRNA:Ile-TAT-1-2, tRNA:iMet-CAT-1-4, tRNA:iMet-CAT-1-5, tRNA:Leu-AAG-1-1, tRNA:Leu-AAG-1-2, tRNA:Leu-AAG-1-3, tRNA:Leu-CAA-2-2, tRNA:Leu-CAA-2-3, tRNA:Leu-CAG-1-1, tRNA:Leu-TAA-4-1, tRNA:Leu-TAG-1-1, tRNA:Leu-TAG-1-2, tRNA:Lys-CTT-1-10, tRNA:Lys-CTT-1-12, tRNA:Lys-CTT-1-5, tRNA:Lys-TTT-1-1, tRNA:Met-CAT-1-1, tRNA:Phe-GAA-1-4, tRNA:Phe-GAA-1-5, tRNA:Phe-GAA-1-7, tRNA:Pro-AGG-1-2, tRNA:Pro-AGG-1-3, tRNA:Pro-AGG-1-4, tRNA:Pro-CGG-2-3, tRNA:Pro-TGG-1-1,
tRNA:Pro-TGG-1-2, tRNA:Pro-TGG-1-5, tRNA:Ser-AGA-2-4, tRNA:Ser-CGA-1-1, tRNA:Ser-CGA-1-2, tRNA:Ser-CGA-1-4, tRNA:Ser-GCT-1-1, tRNA:Ser-GCT-2-4, tRNA:Ser-GCT-2-5, tRNA:Ser-TGA-1-1, tRNA:Ser-TGA-2-1, tRNA:Thr-AGT-1-4, tRNA:Thr-AGT-1-7, tRNA:Thr-TGT-2-1, tRNA:Thr-TGT-2-3, tRNA:Trp-CCA-2-2, tRNA:Trp-CCA-2-3, tRNA:Trp-CCA-2-4, tRNA:Trp-CCA-2-5, tRNA:Trp-CCA-2-6, tRNA:Tyr-GTA-1-7, tRNA:Tyr-GTA-1-8, tRNA:Val-AAC-2-1, tRNA:Val-AAC-2-2, tRNA:Val-CAC-1-1,
tRNA:Val-CAC-2-6, trol, Trpgamma, Trpm, trr, Trs23, Trs31, trx, Trxr1, TrxT, Try29F, Ts, Tsc1, Tsen15, Tsen34, Tsen54, Tsf2, TSG101, Tsp26A, Tsp39D, Tsp42Ed, Tsp42Ee, Tsp42El, Tsp47F, Tsp86D,
Tsp96F, Tsp97E, tsr, Tsr1, Ttc19, Ttc7, Ttd14, Tti1, ttk, TTLL12, TTLL15, TTLL4A, TTLL5, ttv, tty, tud, tum, tun, Tusp, tw, twin, twit, twr, tws, twz,
tx, Txl, TyrRS, tzn, U2A, U2af38, U3-55K, U4-U6-60K, Uba1, Uba2, Uba3, Uba5, Ubc10, Ubc2, Ubc4, Ubc6, UbcE2H, UbcE2M, Ube3a, Ube4A, Ube4B, Ubi-p63E, ubl, Ubqn, Ubr1,
Ubr3, Uch-L5, Uck, udd, Ufc1, Ufd1, Ufl1, Ufsp1, Ugalt, Ugt302C1, Ugt316A1, Ugt35A1, Ugt36A1, Ugt37D1, Ugt49B1, Ugt50B3, Uhg1, Uhg3, Uhg4, UK114, Ulp1, unc, Unc-115a, unc-119, unc-4,
unc-5, Unc-76, uncNacbeta, und, unk, Unr, upSET, UQCR-11, UQCR-14, UQCR-C1, UQCR-C2, UQCR-Q, Uros1, ush, usp, Usp1, Usp10, Usp12-46, Usp14, Usp15-31, Usp16-45, Usp2, Usp32, Usp39, Usp47,
Usp5, Usp7, Utx, uzip, ValRS-m, Vamp7, Vang, vap, vari, vas, velo, Veneno, vers, vg, Vha100-1, Vha100-2, Vha13, Vha16-1, Vha26, Vha36-1, Vha55, Vha68-1, Vha68-2, VhaAC39-2, VhaAC45,
VhaM9.7-b, VhaM9.7-c, VhaPPA1-1, viaf, vib, vig, vig2, vih, vimar, Vinc, vir, vito, vkg, vlc, vls, Vm32E, Vml, Vps13, Vps13D, Vps15, Vps16B, Vps2, Vps20, Vps28, Vps33B,
Vps35, Vps36, Vps37B, Vps4, Vps45, Vps50, Vps53, Vps60, Vrp1, vsg, Vsp37A, Vsx1, Vsx2, Vta1, vtd, vvl, w, wac, wake, wap, wapl, WASp, waw, wcd, wcy,
wda, wdb, Wdfy2, Wdr24, Wdr37, Wdr62, Wdr92, wds, wech, Wee1, wek, wg, wgn, wit, wkd, wmd, Wnk, Wnt5, woc, wrd, wrm1, wrm2, WRNexo, Wsck, wts,
wuho, wun, wun2, Wwox, X11L, xit, XRCC1, Xrp1, yata, yellow-f2, yem, Yeti, Yip1d1, yki, Ykt6, YL-1, YME1L, Yod1, Ypel, yps, yrt, Ythdc1, yuri, ZC3H3, Zdhhc8,
zf30C, zfh2, Zfrp8, Zip102B, Zip48C, Zip89B, Zip99C, ZIPIC, Ziz, Zmynd8, ZnT35C, ZnT41F, ZnT49B, ZnT63C, ZnT77C, ZnT86D, zpg, Zw, Zyx
